Organism: Mus musculus
Source: miEAA, miRTarBase mature

microRNAs (1):
- mmu-miR-425-5p

microRNA set: E330009J07Rik
